PROCAINAMIDE
Homo sapiens, DSigDB

Evidence: approved drug, PubChem bioassay activity

Targets (1):
- ACHE (acetylcholinesterase (Yt blood group)): IC50 1.0 uM
